Organism: Homo sapiens
Source: Alliance of Genome Resources disease annotations
Evidence codes: IAGP association of genotype and phenotype

Associated genes (2):
- PRPH2 (peripherin 2): implicated, IAGP PMID:16832026; IAGP PMID:8644804; IAGP
- GUCY2D (guanylate cyclase 2D, retinal): implicated, IAGP

Disease: choroidal sclerosis
Identifier: DOID:980
Synonyms: CACD; CACD1; central areolar choroidal dystrophy; central areolar choroidal dystrophy 1; central areolar choroidal sclerosis; choroidal degenerations
Parent terms: is a choroid disease; is a eye degenerative disease
Child terms with annotated genes: hereditary choroidal atrophy (1)
